Organism: Homo sapiens
Source: miEAA, miRTarBase mature

microRNAs (7):
hsa-miR-335-5p, hsa-miR-92a-3p, hsa-miR-92b-3p, hsa-let-7b-5p, hsa-miR-25-3p, hsa-miR-32-5p, hsa-miR-2110

microRNA set: CCDC186
